# progeria

Organism: Rattus norvegicus
Source: Rat Genome Database disease ontology annotations
Evidence codes: ISO sequence orthology; ISS sequence or structural similarity

A progeroid syndrome characterized by extreme short stature, low body weight, early loss of hair, lipodystrophy, scleroderma, decreased joint mobility, osteolysis, and facial features that resemble aged persons that has material basis in mutation in the LMNA gene on chromosome 1q22.

Genes annotated directly (11):
- Ank3 (ankyrin 3): ISO from CTD PMID:27217151
- Eef1e1 (eukaryotic translation elongation factor 1 epsilon 1): ISO PMID:20726853
- Gh1 (growth hormone 1): treatment, ISO PMID:20805469
- Igf1 (insulin-like growth factor 1): treatment, ISO PMID:20805469
- Lmna (lamin A/C): ISO from OMIM; ISO from ClinVar PMID:10080180; ISO PMID:12702809; 7 more
- Pycr1 (pyrroline-5-carboxylate reductase 1): ISO from CTD PMID:19648921
- Sirt6 (sirtuin 6): ISS from MouseDO
- Sprtn (SprT-like N-terminal domain): ISO from CTD PMID:25261934
- Sun1 (Sad1 and UNC84 domain containing 1): severity, ISO PMID:22541428
- Vcpip1 (valosin containing protein interacting protein 1): ISS from MouseDO
- Zmpste24 (zinc metallopeptidase STE24): ISO from CTD PMID:23217256; ISS from MouseDO

Further genes annotated to more specific terms (6):
Banf1, Mtx2, Pdgfrb, Pold1, Polr3a, Slc25a24

Identifier: DOID:3911
Synonyms: HGPS; Hutchinson-Gilford disease; Hutchinson-Gilford progeria syndrome; Hutchinson-Gilford Progeria Syndromes; Hutchinson-Gilford syndrome
Parent terms: is a autosomal dominant disease; is a progeroid syndrome; is a inherited metabolic disorder; is a Premature Aging; is a Laminopathies
Child terms with annotated genes: Fontaine progeroid syndrome (1); Wiedemann-Rautenstrauch syndrome (2); Ruijs-Aalfs syndrome (1); Progeria Syndrome, Childhood-Onset (1); Mandibular Hypoplasia, Deafness, Progeroid Features, and Lipodystrophy Syndrome (1); Penttinen-Aula Syndrome (1); Mandibuloacral Dysplasia Progeroid Syndrome (1)
